GO term: adenosylmethionine decarboxylase activity
Species: Mus musculus
Database: Gene Ontology annotations
Description: Catalysis of the reaction: S-adenosyl-L-methionine + H+ = S-adenosylmethioninamine + CO2.
Identifier: GO:0004014
Synonyms: adenosyl methionine decarboxylase activity
Parent terms: is a carboxy-lyase activity
Aspect: molecular function
Evidence codes: EXP inferred from experiment; IBA biological aspect of ancestor; IDA direct assay; IEA electronic annotation; ISO sequence orthology

Genes annotated directly (2):
- Amd1 (S-adenosylmethionine decarboxylase 1): enables, IDA PMID:9620866; IEA; IBA; ISO
- Amd2 (S-adenosylmethionine decarboxylase 2): enables, IDA PMID:7890685; EXP PMID:9620866; IEA; IBA; 1 more
